# Meckel syndrome, type 3

Organism: Homo sapiens
Source: GenCC gene-disease validity submissions

Genes (1):
- TMEM67 (transmembrane protein 67): definitive (autosomal recessive, Ambry Genetics)

Identifier: MONDO:0011821
